ZNF791 (Homo sapiens): relations recorded in curated interaction databases

ZNF791 interacts with APP (BioGRID) [PMID 33961781]; EFEMP1 (IntAct/BioGRID) [PMID 28514442, 33961781]; GLI4 (BioGRID) [PMID 33961781]; GRN (IntAct) [PMID 32814053]; HRC (IntAct/BioGRID) [PMID 28514442, 33961781]; KDF1 (BioGRID) [PMID 32239614]; KRT40 (BioGRID) [PMID 33961781]; LTBP2 (BioGRID) [PMID 33961781]; NOP2 (BioGRID) [PMID 33961781]; NOTCH2 (BioGRID) [PMID 33961781]; PRKRA (BioGRID) [PMID 33961781]; PURG (BioGRID) [PMID 33961781]; RPL13 (BioGRID) [PMID 33961781]; RPL13A (BioGRID) [PMID 33961781]; RPL36 (BioGRID) [PMID 33961781]; RPS3 (BioGRID) [PMID 33961781]; SURF6 (BioGRID) [PMID 33961781]; TEX19 (BioGRID) [PMID 33961781]; TRIM28 (BioGRID) [PMID 33961781]; WFS1 (IntAct) [PMID 32814053]; ZNF467 (BioGRID) [PMID 33961781].